Organism: Homo sapiens
Source: GenCC gene-disease validity submissions

Genes (1):
- MRPS28 (mitochondrial ribosomal protein S28): limited (autosomal recessive, Ambry Genetics); limited (unknown, Labcorp Genetics (formerly Invitae)) PMID:30566640; limited (autosomal recessive, PanelApp Australia) PMID:30566640

Disease: combined oxidative phosphorylation deficiency 47
Identifier: MONDO:0033537
